Organism: Homo sapiens
Source: miEAA, NPInter mature

microRNAs (11):
hsa-miR-375-3p, hsa-miR-205-5p, hsa-miR-219a-5p, hsa-miR-130a-3p, hsa-miR-23a-3p, hsa-miR-23c, hsa-miR-23b-3p, hsa-miR-501-3p, hsa-miR-502-5p, hsa-miR-4782-5p, hsa-miR-613

microRNA set: NONHSAG028385
